Cell type: Ovulatory cumulus gcs, Ovary
Species: Mus musculus
Database: singleCellBase
Papers: Progesterone Receptor Serves the Ovary as a Trigger of Ovulation and a Terminator of Inflammation
Tissue: Ovary

Markers, PMID 32294429 (1):
- Ube2c (ubiquitin-conjugating enzyme E2C)
